regulation of intestinal epithelial structure maintenance
Homo sapiens, Gene Ontology annotations

Any process that modulates the rate, frequency, or extent of intestinal epithelial structure maintenance, a tissue homeostatic process required for the maintenance of the structure of the intestinal epithelium.

Identifier: GO:0060730
Parent terms: is a regulation of digestive system process
Regulates: regulates intestinal epithelial structure maintenance
Child terms with annotated genes: positive regulation of intestinal epithelial structure maintenance (1)
Aspect: biological process
Evidence codes: IEA electronic annotation; ISS sequence or structural similarity

Genes annotated directly (1):
- NEUROD1 (neuronal differentiation 1): involved in, ISS; IEA

Further genes annotated to more specific terms (1):
SLC22A5
